Organism: Rattus norvegicus
Source: miEAA, miRBase Seed family mature

microRNAs (1):
- rno-miR-466c-5p

microRNA set: GUGAUGU
